Phenotype: abnormal laryngeal muscle morphology
Species: Mus musculus
Database: Mouse Genome Informatics, Mammalian Phenotype annotations of single-gene genotypes
Description: any structural anomaly of the muscles associated with the larynx
Identifier: MP:0002263
Synonyms: abnormal laryngeal muscles morphology
Parent terms: is a abnormal larynx morphology; is a abnormal neck muscle morphology

Genes whose perturbation gives this phenotype (3):
- Gtf2ird1 (general transcription factor II I repeat domain-containing 1): Gtf2ird1<tm1Hrd>/Gtf2ird1<tm1Hrd> PMID:22198572
- Myog (myogenin): Myog<tm1Whk>/Myog<tm1Whk> PMID:10696067
- Tbx1 (T-box 1): Tbx1<tm1Pa>/Tbx1<tm1Pa> PMID:15385444
